# OAF3 (Oaf3p)

Organism: Saccharomyces cerevisiae
Source: TFLink, small- and large-scale evidence

Targets (173):
ABF2, ADY2, AI4, AQR1, ARC35, ARE2, ARG4, ARL3, ARO9, ASK1, ASP3-4, ATO3, AYR1, BIK1, BNA2, BNI1, BSC1, CAT2, CDC14, CDC19, CDC21, CIN8, CLB1, CLN1, COX12,
CRP1, CTA1, CUP1-1, CUP9, CWP1, CWP2, CYC8, CYK3, DMA2, EAF5, ECL1, ECM2, ENB1, ERJ5, ETR1, FIT2, FRE4, FRT1, GAS3, GCV1, GCV2, GCV3, GGC1, GIC2, GOT1,
GPX2, GRE2, GTR1, GYL1, HHT1, HIF1, HO, HOC1, HOT1, HXT15, HXT16, HXT7, ICL1, ICT1, IES4, IES5, IKS1, LOC1, LSM3, LSP1, MAK16, MCM22, MCR1, MDH2, MEC1,
MIC27, MLS1, MOD5, MRE11, MRP1, MRP51, MRPL10, MRPL8, MSC6, MSS1, MSS51, NDE1, NDE2, NET1, NIT3, NNF1, NRG1, NUF2, OAF1, OAF3, OPI10, OPY1, ORC3, OSH2, PAM16,
PCL1, PCL2, PDS1, PEX13, PHO11, PHO12, PHO5, PHO85, PIP2, PML39, POT1, POX1, PRE5, PRE6, PRM10, PRY2, PTK1, PTR2, QCR6, RAS2, RFA2, RGR1, RHO5, RIF2, RIM15,
RPI1, RPL43A, RPN10, RRP14, RSA4, RSM7, RTC3, RTT109, SCP1, SCS7, SER3, SET2, SET4, SIC1, SIP18, SKI2, SMB1, SND1, SPO23, SSU1, SUB1, SVS1, SWH1, SWI1, TGL3,
THI11, THO2, TIP41, TOP2, TOS4, TOS6, TRM10, TSC10, TY1A-LR4, TY1A-OR, UBA2, UBC6, VHR1, VHR2, VPS21, WHI2, YAT1, YHK8, YOX1, YPT10, ZAP1, ZDS2, ZIM17
